GO term: alpha-aminoacyl-tRNA binding
Species: Homo sapiens
Database: Gene Ontology annotations
Description: Binding to an alpha-aminoacyl-tRNA.
Identifier: GO:1904678
Parent terms: is a RNA binding
Aspect: molecular function
Evidence codes: IDA direct assay; IEA electronic annotation

Genes annotated directly (3):
- GTPBP1 (GTP binding protein 1): enables, IDA (part of cytoplasmic translational elongation) PMID:30108131; IEA
- GTPBP2 (GTP binding protein 2): enables, IDA PMID:30108131; IEA
- NEMF (nuclear export mediator factor): enables, IDA (has input Ala-tRNA(Ala); has input protein polypeptide chain; part of CAT tailing) PMID:33406423; IDA (has input Ala-tRNA(Ala); has input protein polypeptide chain; part of CAT tailing) PMID:33909987
